# Creutzfeldt-Jakob disease

Organism: Danio rerio
Source: Alliance of Genome Resources disease annotations
Evidence codes: IEA electronic annotation

A rare transmissible encephalopathy most prevalent between the ages of 50 and 70 years. Affected individuals may present with sleep disturbances, personality changes, ATAXIA; APHASIA, visual loss, weakness, muscle atrophy, MYOCLONUS, progressive dementia, and death within one year of disease onset. A familial form exhibiting autosomal dominant inheritance and a new variant CJD (potentially associated with ENCEPHALOPATHY, BOVINE SPONGIFORM) have been described. Pathological features include prominent cerebellar and cerebral cortical spongiform degeneration and the presence of PRIONS. (From N Engl J Med, 1998 Dec 31;339(27))

Associated genes (29):
- maptb (microtubule-associated protein tau b): marker via orthology, IEA based on MAPT (Hsa)
- si:ch211-186e20.7 (si:ch211-186e20.7): marker via orthology, IEA based on SERPINA3 (Hsa)
- zgc:174259 (zgc:174259): marker via orthology, IEA based on SERPINA3 (Hsa)
- zgc:174260 (zgc:174260): marker via orthology, IEA based on SERPINA3 (Hsa)
- mhc2dbb (major histocompatibility complex class II DBB gene): implicated via orthology, IEA based on HLA-DQB1 (Hsa)
- ptgs2b (prostaglandin-endoperoxide synthase 2b): marker via orthology, IEA based on PTGS2 (Hsa)
- gucy1b1 (guanylate cyclase 1 soluble subunit beta 1): marker via orthology, IEA based on GUCY1B1 (Hsa)
- mapta (microtubule-associated protein tau a): marker via orthology, IEA based on MAPT (Hsa)
- ywhag1 (3-monooxygenase/tryptophan 5-monooxygenase activation protein, gamma polypeptide 1): marker via orthology, IEA based on YWHAG (Hsa)
- galcb (galactosylceramidase b): marker via orthology, IEA based on GALC (Hsa)
- mhc2dcb (major histocompatibility complex class II DCB gene): implicated via orthology, IEA based on HLA-DQB1 (Hsa)
- stx1a (syntaxin 1A (brain)): implicated via orthology, IEA based on STX1A (Hsa)
- ptgs2a (prostaglandin-endoperoxide synthase 2a): marker via orthology, IEA based on PTGS2 (Hsa)
- nefla (neurofilament light chain a): marker via orthology, IEA based on NEFL (Hsa)
- eif2ak2 (eukaryotic translation initiation factor 2-alpha kinase 2): implicated via orthology, IEA based on EIF2AK2 (Hsa)
- serpina1 (serpin peptidase inhibitor, clade A (alpha-1 antiproteinase, antitrypsin), member 1): marker via orthology, IEA based on SERPINA3 (Hsa)
- s100b (S100 calcium binding protein, beta (neural)): marker via orthology, IEA based on S100B (Hsa)
- prnpb (prion protein b): implicated via orthology, IEA based on Prnp (Mmu)
- mhc2dgb (major histocompatibility complex class II DGB gene): implicated via orthology, IEA based on HLA-DQB1 (Hsa)
- serpina7 (serpin peptidase inhibitor, clade A (alpha-1 antiproteinase, antitrypsin), member 7): marker via orthology, IEA based on SERPINA3 (Hsa)
- neflb (neurofilament light chain b): marker via orthology, IEA based on NEFL (Hsa)
- galca (galactosylceramidase a): marker via orthology, IEA based on GALC (Hsa)
- mhc2dab (major histocompatibility complex class II DAB gene): implicated via orthology, IEA based on HLA-DQB1 (Hsa)
- ywhag2 (3-monooxygenase/tryptophan 5-monooxygenase activation protein, gamma polypeptide 2): marker via orthology, IEA based on YWHAG (Hsa)
- serpina1l (serine (or cysteine) proteinase inhibitor, clade A (alpha-1 antiproteinase, antitrypsin), member 1, like): marker via orthology, IEA based on SERPINA3 (Hsa)
- prnpa (prion protein a (Kanno blood group)): implicated via orthology, IEA based on PRNP (Hsa), Prnp (Mmu)
- ptgs1 (prostaglandin-endoperoxide synthase 1): marker via orthology, IEA based on PTGS1 (Hsa)
- zgc:113828 (zgc:113828): marker via orthology, IEA based on SERPINA3 (Hsa)
- mhc2d8.45b1 (major histocompatibility complex class II d8.45b1): implicated via orthology, IEA based on HLA-DQB1 (Hsa)

Identifier: DOID:11949
Synonyms: CJD; Creutzfeldt Jacob Disease; Creutzfeldt Jacob syndrome; Creutzfeldt-Jakob syndrome; familial Creutzfeldt Jakob disease; familial Creutzfeldt-Jakob diseases
Parent terms: is a dementia; is a prion disease
